Gene list: abnormality of the male genitalia
Species: Homo sapiens
Database: Harmonizome dataset HPO Gene-Disease Associations
Description: Abnormality of the male genital system. (Human Phenotype Ontology, HP_0010461)
Link: http://compbio.charite.de/hpoweb/showterm?id=HP:0010461
Set type: phenotype
Association: gene-phenotype associations by mapping disease genes to disease phenotypes
Measurement: association by data aggregation

Genes (587):
PALB2, ZFPM2, HBB, STAC3, ANKRD11, ARL2BP, MAK, TMEM67, FANCI, EZH2, PEX13, LHX4, BBS9, FGF17, RAB3GAP2, ACTA2, GPC4, GATA6, CHRNA1, RP2, SMOC1, SMS, GBE1, RBBP8, PDE4D,
FLT4, CHST14, MEFV, MID1, GDF1, NIPBL, FBN1, CLRN1, PRRX1, ANOS1, ORC1, CDC6, TCTN2, CHD7, PRPF8, TPM2, GTF2IRD1, B3GLCT, ARID1A, BMP4, SETD5, NEXMIF, EMG1, GDF6, PROM1,
GATA5, HFE, WDR11, POLA1, RECQL4, G6PC3, BBS4, SMARCE1, PEX2, TRIM32, RAB23, WDPCP, BRIP1, NRL, SOX9, GPC3, KIZ, HESX1, DUSP6, HS6ST1, IDH3B, COL4A1, TUB, CTCF, PHF8,
NALCN, KRAS, FGFR2, GNAS, TACR3, PRKAR1A, DYNC2H1, GP1BB, PEX10, VHL, CUL7, ZDHHC9, WDR35, ZEB2, SEC23A, OBSL1, FUZ, FLNB, MIPOL1, ZBTB16, CBX2, INSR, HEXB, HOXD13, FEZF1,
JAG1, SMAD4, FERMT1, MBD5, FANCM, KISS1R, FAM111A, PRCD, TWIST1, RPGRIP1, LZTFL1, FTO, FANCF, TBX2, BUB1B, LIG4, PTCH1, DIS3L2, CDKN1C, HIRA, ZSWIM6, GUCY1A1, IL17RD, NHP2, SOX3,
CTC1, MAP2K1, DKC1, CNGB1, FKRP, COL3A1, ESCO2, KDM5C, UBR1, IL23R, SRY, WRN, STS, EVC, KANSL1, KCNAB2, RAB3GAP1, UBA1, PRTN3, CLIC2, SOX18, LIMK1, FSCN2, PDE6D, PRPF31,
CEP290, DHCR7, NOD2, MKS1, SLC19A2, MAP3K1, SIX6, WNT5A, MNX1, MAMLD1, NRAS, SLC34A2, IL12RB2, CCDC8, PEX19, PCNT, HYLS1, PDE6A, CD96, LHX1, RTEL1, OFD1, PSAT1, GTF2I, SAG,
AMHR2, TBL2, CNTN4, ELN, CYP11B1, HHAT, PEX26, RNASEL, UNG, LRIG2, NOTCH2, CRX, HOXA13, B9D1, IFT80, PDE6B, COLEC11, NDP, PQBP1, SKI, CHL1, SLC26A2, RBM10, FOXC1, DYNC2I2,
RAB40AL, POR, CHRND, PIK3CA, ERCC6, RP9, SHH, POMGNT2, PORCN, GATA4, NSUN2, FANCB, SALL1, GLI3, IRX5, PRDM16, FANCD2, COL7A1, LMNA, HGD, NR2E3, CYP21A2, TNFRSF1A, PRPF3, FGF10,
BAZ1B, SEMA4A, STAT4, FANCL, USH2A, UPB1, CA4, JAM3, NOP10, CYB5A, PEX14, SDHC, RHO, TERC, FANCA, FMR1, B9D2, FAT4, LARGE1, FREM2, TBX22, SMARCA4, KIT, MED12, IMPDH1,
RXYLT1, GRIP1, POLR1D, PEX1, INSL3, RFC2, CLIP2, FANCC, ABCA4, HSD3B2, DOK7, UBE2A, EPG5, PAX6, WFS1, CREBBP, PTDSS1, MKKS, PCARE, RIN2, OPHN1, RAD21, NPHP1, B3GALNT2, EWSR1,
DCAF17, RNU4ATAC, HCCS, NELFA, FAM161A, NR5A1, BRAF, MAGEL2, MESP2, LHCGR, SOX2, C4A, TBCE, SNRNP200, FLRT3, NSD2, BTK, TSPYL1, H19, PTPN11, ATR, STAR, COMT, DHODH, NSMF,
IMPG2, NFIX, ALX4, MERTK, PEX3, DSP, DMPK, GABRD, ARX, POMT1, RGR, HNF1B, TCTN3, STT3B, UQCC2, RAPSN, DYNC2I1, PHGDH, KCNQ1OT1, RPL35A, CLMP, SPRY4, POLG, RAF1, GLI2,
WRAP53, PEX11B, A2ML1, CC2D2A, BRWD3, KIFBP, POLR1C, SOX11, ORC4, PAFAH1B1, DNAJC19, AGA, ANK1, CPLANE1, KLF6, NEK1, WNT7A, FGF8, ROR2, SOX10, EPHX1, USB1, WT1, TMEM70, CILK1,
SNX3, CEP41, B4GALT7, PIEZO2, TERT, HPSE2, RIPK4, CTLA4, NKX2-5, PHF6, GJB4, CRBN, FKTN, TCF4, NECTIN1, VAMP7, SRCAP, AP1S2, MAD1L1, SETBP1, ZIC3, GNRHR, SLC39A4, FRAS1, DHH,
DCHS1, SLC35D1, HBA1, MAP2K2, ZBTB20, GJA5, POMGNT1, TMCO1, TCOF1, GJB2, RLBP1, GHR, RPGRIP1L, ATM, B3GNT1, ALMS1, RP1, RDH12, CRPPA, DLL3, PEX12, OTX2, ERCC8, POMT2, VANGL1,
EFNB1, PEX6, SMC1A, HES7, FNBP4, RPE65, TBX15, GK, INPP5E, IRF6, RARB, SNRPN, GJB6, POMK, ZNF513, GPC6, ERCC2, CERKL, WWOX, CCBE1, PDE6G, TOPORS, SDHD, BBS1, CDT1,
BLM, C2CD3, TTC8, WASHC5, ABCD4, NR0B1, UFD1, ARL6, RPGR, MSR1, ARNT2, EHMT1, IFT27, BBS10, DMRT2, YWHAE, LMNB1, BRCA2, CUL4B, SDHB, KLLN, SHOC2, TINF2, ABCD1, DHDDS,
HDAC8, VPS13B, PTPN22, SEMA3E, AKT1, KMT2D, CLP1, ARID1B, TBX3, FGFR3, TP63, NAA10, MECP2, HBA2, EVC2, CRB1, CFAP418, BDNF, WNT3, KLHL7, AR, BEST1, BCOR, AKR1C2, LAMB2,
PITX2, SLX4, UPF3B, BBS7, NF1, HLA-DPB1, FGD1, MTM1, TULP1, PRPH2, ABCD3, NDN, SLC7A14, STK11, MEGF8, AIP, BBS12, SRD5A2, DMRT1, AMH, IL10, ARVCF, TBC1D20, TBX4, FGFR1,
LFNG, MBTPS2, TLR4, PLEC, OCRL, PEX16, ROM1, CHRNG, GJB3, SMC3, ZMPSTE24, FIG4, KAT6B, DPAGT1, HSD17B3, TP53, TMEM231, STRA6, MYH3, BBS5, SPATA7, CYP19A1, NSD1, HSPG2, HLA-B,
PYCR1, CCDC22, PROK2, RBP3, TFAP2A, ERCC4, LRAT, ECE1, PEX5, ATPAF2, RAD51C, DCX, RAB18, SMARCA2, HRAS, FANCG, LETM1, TBX1, SMARCB1, B3GALT6, LHB, SC5D, CTDP1, SEMA3A, GSC,
IGF2, HPRT1, CHRM3, ATRX, PRPF4, NEK2, HUWE1, CNGA1, PRPF6, KIF7, SDCCAG8, FANCE, DHCR24, COX7B, CYP17A1, TTR, GUCA1B, TMEM216, ACTG2, POLD1, IGHV4-34, SATB2, PTEN, FBXL4, BBS2,
PROKR2, SOS1, EYS, KDM6A, BBIP1, RIT1, CITED2, ORC6, ACTB, FLNA, RXFP2, CDHR1
